VSX2 (Homo sapiens): relations recorded in curated interaction databases

VSX2 interacts with AHCYL2 (IntAct/BioGRID) [PMID 26186194, 28514442, 33961781]; APBB2 (IntAct) [PMID 32814053]; ARK2N (BioGRID) [PMID 26186194]; BAG6 (IntAct) [PMID 32814053]; CDC37 (IntAct) [PMID 22939624]; CHMP1A (IntAct/BioGRID) [PMID 26186194, 28514442, 33961781]; CSNK2A1 (IntAct/BioGRID) [PMID 26186194, 28514442]; CSNK2A2 (IntAct/BioGRID) [PMID 26186194, 28514442, 33961781]; DDIT4 (IntAct) [PMID 32814053]; DNALI1 (IntAct) [PMID 32814053]; DNM2 (IntAct) [PMID 32814053]; DR1 (IntAct) [PMID 32814053]; ELAVL4 (IntAct) [PMID 32814053]; GFAP (IntAct) [PMID 32814053]; GRN (IntAct) [PMID 32814053]; GTF2B (IntAct) [PMID 32814053]; GTF3C3 (IntAct) [PMID 32814053]; HSPB1 (IntAct) [PMID 32814053]; JPH3 (IntAct) [PMID 32814053]; KIF1B (IntAct) [PMID 32814053]; KLF11 (IntAct) [PMID 32814053]; LRIF1 (IntAct) [PMID 32814053]; NDUFV2 (IntAct) [PMID 32814053]; NEFL (IntAct) [PMID 32814053]; NF2 (IntAct) [PMID 32814053].
VSX2 interacts with NOS3 (IntAct) [PMID 32814053]; NUP58 (IntAct) [PMID 32814053]; PARP2 (IntAct/BioGRID) [PMID 28514442]; PAX6 (BioGRID/HPRD) [PMID 11069920]; PPBP (IntAct) [PMID 33179750]; PRPS1 (IntAct) [PMID 32814053]; RNF11 (IntAct) [PMID 32814053]; TARDBP (IntAct) [PMID 32814053]; TTR (IntAct) [PMID 32814053]; USP12 (IntAct/BioGRID) [PMID 26186194, 28514442, 33961781]; USP20 (IntAct/BioGRID) [PMID 26186194, 28514442, 33961781]; USP33 (IntAct/BioGRID) [PMID 26186194, 28514442, 33961781]; WDR20 (IntAct/BioGRID) [PMID 26186194, 28514442, 33961781]; WDR48 (BioGRID) [PMID 26186194, 33961781]; WFS1 (IntAct) [PMID 32814053]; ZDHHC17 (IntAct/BioGRID) [PMID 24705354]; ZNF703 (IntAct/BioGRID) [PMID 26186194, 28514442, 33961781].